Organism: Homo sapiens
Source: Enrichr library lncHUB lncRNA Co-Expression
Set type: genes whose expression correlates most with the named gene across public RNA-seq samples
Resource: https://amp.pharm.mssm.edu/lnchub/

Genes (100):
SOX21, PCYT1A, NDRG1, PFN2, ADM, GCLC, TP63, ABCC1, CD9, SLC35G1, SNAPC1, OTX1, ABCA13, MRPL47, PLAAT1, ZNF639, TBCCD1, PHF5A, AKR1C2, KDM3A, PARL, CYP4F3, IGFBP2, TMEM14A, RIT1,
DIPK2A, RNF168, PSMD2, TFRC, MAP3K13, DVL3, HK2, RASSF9, ADAM17, SLC6A8, RNF7, ME1, PTHLH, TPI1, PKP1, ADAM23, PDCD10, SPAST, COXFA4L2, SOX2, XXYLT1, RSRC1, FBXO27, PIGX, TRIM16L,
DYNLT2B, PGD, POLR2H, FAM162A, ACTL6A, ARTN, C12orf56, GRK7, WDR53, TMTC3, SLC2A1, GPC1, SRXN1, MYNN, ACKR3, PTDSS1, P4HA1, PGK1, NFE2L2, FGFBP2, ABCB6, P2RY1, GPI, WDR54, NECTIN1,
LRRC4, ABCC5, ADH7, YEATS2, FXR1, HDHD5, NRN1, MARK1, DCUN1D1, COMMD2, DMRTA2, BNIP3, ATP1B3, GAPDH, SGK1, LAYN, EIF2B5, FGF11, NDUFB5, FAM131A, CLDN20, LSG1, RFC4, CYP4F11, PDK1

Gene set: LINC01280
